Gene set: FEV
Species: Homo sapiens
Database: Harmonizome dataset Pathway Commons Protein-Protein Interactions
Description: FEV (ETS oncogene family). This gene belongs to the ETS transcription factor family. ETS family members have a highly conserved 85-amino acid ETS domain that binds purine-rich DNA sequences. The alanine-rich C-terminus of this gene indicates that it may act as a transcription repressor. This gene is exclusively expressed in neurons of the central serotonin (5-HT) system, a system implicated in the pathogeny of such psychiatric diseases as depression, anxiety, and eating disorders. In some types of Ewing tumors, this gene is fused to the Ewing sarcoma (EWS) gene following chromosome translocations. [provided by RefSeq, Jul 2008] (NCBI Entrez Gene Database, 54738)
Link: http://www.ncbi.nlm.nih.gov/gene/54738
Set type: interacting protein
Association: protein-protein associations from low-throughput or high-throughput protein-protein interaction data
Measurement: association by data aggregation

Genes (7):
UBC MAPK3 MAPK7 MAPK6 MAPK8 MAPK15 MAPK1
